Organism: Homo sapiens
Source: Orphanet rare diseases and associated genes

Associated genes (1):
- PIK3CA (phosphatidylinositol-4,5-bisphosphate 3-kinase catalytic subunit alpha): disease-causing somatic mutation(s), PMID:22729222

Disease: Segmental progressive overgrowth syndrome with fibroadipose hyperplasia
A rare PIK3CA-related overgrowth syndrome disease characterized by segmental and progressive overgrowth, predominantly involving the adipose tissue, or a mixture of adipose and fibrous tissue, with variable involvement of subcutaneous and muscular tissue, as well as skeletal overgrowth. Overgrowth severity and range is highly variable, although frequently it is asymmetric and disproportionate, it affects lower extremities more than the upper ones, and progresses in a distal to proximal pattern. Congenital overgrowth is typically associated.
Identifier: ORPHA:314662
Parent terms: is a PIK3CA-related overgrowth spectrum disorder
